Organism: Homo sapiens
Source: Probes & Drugs

Targets (4):
- CTSL (cathepsin L): biochemical pActivity 8.1
- CYP2D6 (cytochrome P450 family 2 subfamily D member 6 (gene/pseudogene)): biochemical pActivity 6.3
- CYP2C9 (cytochrome P450 family 2 subfamily C member 9): biochemical pActivity 5.3
- RHODESAIN: biochemical pActivity 7.51

Compound: PD134560
